# AVG

Organism: Caenorhabditis elegans
Source: Alliance of Genome Resources curated wild-type expression

Neuron class of one ventral cord interneuron, few synapses.

Genes expressed here (59):
- mom-5 (Protein mom-5): (Nematoda Life Stage, in situ reporter) PMID:24401370
- ceh-44 (Homeobox protein cut-like ceh-44): (L4 larva Ce, expression assay) PMID:32814896
- nmr-2 (Ionotropic glutamate receptor C-terminal domain-containing protein;PBPe domain-containing protein): (Nematoda Life Stage, in situ reporter) PMID:11222641
- acr-5 (Acetylcholine receptor subunit alpha-type acr-5): (Nematoda Life Stage, in situ reporter) PMID:33378642
- zag-1 (Zinc finger E-box-binding homeobox protein zag-1): (L4 larva Ce, in situ reporter) PMID:32814896; (Nematoda Life Stage, in situ reporter) PMID:30291162
- glr-2 (Glutamate receptor 2): (Nematoda Life Stage, in situ reporter) PMID:15371514; (Nematoda Life Stage, in situ reporter) PMID:33378642; 1 more
- ceh-82 (Homeobox domain-containing protein): (L4 larva Ce, in situ reporter) PMID:32814896
- deg-1 (Degenerin deg-1): (Nematoda Life Stage, in situ reporter) PMID:8994058
- ceh-58 (Homeobox domain-containing protein): (L4 larva Ce, expression assay) PMID:32814896
- lin-41 (Protein lin-41): (Nematoda Life Stage, expression assay) PMID:35622497
- dmd-5 (Doublesex- and mab-3-related transcription factor dmd-5): (Nematoda Life Stage, in situ reporter) PMID:27144354
- deg-3 (Acetylcholine receptor subunit alpha-type deg-3): (Nematoda Life Stage, in situ reporter) PMID:7718248
- flp-22 (SPSAKWMRF-amide 3): (Nematoda Life Stage, in situ reporter) PMID:15236235
- vab-15 (Homeobox protein vab-15): (Nematoda Life Stage, in situ reporter) PMID:17244357; (L4 larva Ce, in situ reporter) PMID:32814896
- unc-6 (Netrin unc-6): (Nematoda Life Stage, in situ reporter) PMID:8562088; (L3 larva Ce, RNA in situ) PMID:29429615; 3 more
- dmd-10 (Doublesex- and mab-3-related transcription factor dmd-10): (Nematoda Life Stage, in situ reporter) PMID:27144354
- dve-1 (Homeobox protein dve-1): (L4 larva Ce, in situ reporter) PMID:32814896
- unc-47 (Vesicular GABA transporter): (Nematoda Life Stage, in situ reporter) PMID:27740909
- inx-18 (Innexin): (Nematoda Life Stage, expression assay) PMID:15177025
- unc-80 (Protein unc-80): (Nematoda Life Stage, in situ reporter) PMID:35482723
- ceh-21 (Homeobox protein ceh-21): (L4 larva Ce, in situ reporter) PMID:32814896
- ast-1 (Transcription factor ast-1): (Nematoda Life Stage, in situ reporter) PMID:16584723
- efn-2 (Ephrin RBD domain-containing protein): (Nematoda Life Stage, in situ reporter) PMID:23979582
- srsx-12 (G-protein coupled receptors family 1 profile domain-containing protein): (Nematoda Life Stage, in situ reporter) PMID:29293491
- ceh-100 (Homeobox domain-containing protein): (L4 larva Ce, expression assay) PMID:32814896
- ceh-39 (Homeobox protein ceh-39): (L4 larva Ce, in situ reporter) PMID:32814896
- irx-1 (Putative iroquois-class homeodomain protein irx-1): (L4 larva Ce, in situ reporter) PMID:32814896
- ceh-88 (Homeobox domain-containing protein): (L4 larva Ce, in situ reporter) PMID:32814896
- ceh-89 (Homeodomain-only protein): (L4 larva Ce, expression assay) PMID:32814896
- plr-1 (putative E3 ubiquitin-protein ligase plr-1): (Nematoda Life Stage, in situ reporter) PMID:25448694; (Nematoda Life Stage, in situ reporter) PMID:24401370
- unc-7 (Innexin;Innexin unc-7): (Nematoda Life Stage, in situ reporter) PMID:19621339
- lite-1 (High-energy light unresponsive protein 1): (Nematoda Life Stage, in situ reporter) PMID:18687026; (Nematoda Life Stage, in situ reporter) PMID:25640076
- pdf-2 (Pigment dispersing factor homolog pdf-2): (Nematoda Life Stage, in situ reporter) PMID:19686386
- ceh-41 (Homeobox domain-containing protein): (L4 larva Ce, in situ reporter) PMID:32814896
- ceh-38 (Homeobox protein ceh-38;One cut domain family member): (L4 larva Ce, in situ reporter) PMID:32814896
- lin-29 (C2H2-type domain-containing protein;Zinc finger transcription factor lin-29): (adult Ce, expression assay) PMID:30599092; (L4 larva Ce, expression assay) PMID:30599092
- ntr-2 (Nematocin receptor 2): (Nematoda Life Stage, in situ reporter) PMID:23112335
- odr-2 (Homolog of Odr-2 (Two);Protein quiver;Protein sleepless): (Nematoda Life Stage, in situ reporter) PMID:11139503; (Nematoda Life Stage, in situ reporter) PMID:33378642
- ceh-48 (One cut domain family member): (L4 larva Ce, in situ reporter) PMID:32814896
- ceh-30 (Homeobox protein ceh-30): (L4 larva Ce, in situ reporter) PMID:32814896
- rig-6 (Contactin rig-6): (Nematoda Life Stage, in situ reporter) PMID:19341471
- ceh-18 (Homeobox protein ceh-18;POU domain protein): (L4 larva Ce, in situ reporter) PMID:32814896
- glr-1 (Glutamate receptor 1): (Nematoda Life Stage, in situ reporter) PMID:11222641; (Nematoda Life Stage, in situ reporter) PMID:33378642; 2 more
- nmr-1 (LITAF domain-containing protein): (Nematoda Life Stage, in situ reporter) PMID:36369281; (Nematoda Life Stage, in situ reporter) PMID:11222641; 2 more
- pha-4 (Defective pharyngeal development protein 4): (Nematoda Life Stage, in situ reporter) PMID:18587405
- flp-12 (FMRF-Like Peptide): (Nematoda Life Stage, in situ reporter) PMID:33378642
- vem-1 (Protein vem-1): (Nematoda Life Stage, in situ reporter) PMID:15483120
- twk-40 (Potassium channel domain-containing protein): (Nematoda Life Stage, in situ reporter) PMID:35482723
- ceh-74 (Homeobox domain-containing protein): (L4 larva Ce, in situ reporter) PMID:32814896
- nsy-7 (Transcription factor nsy-7): (L4 larva Ce, in situ reporter) PMID:32814896
- srm-1 (Serpentine Receptor, class M): (Nematoda Life Stage, in situ reporter) PMID:29293491
- unc-71 (Disintegrin and metalloproteinase domain-containing protein unc-71): (Nematoda Life Stage, in situ reporter) PMID:12783787
- unc-17 (Vesicular acetylcholine transporter unc-17): (Nematoda Life Stage, in situ reporter) PMID:26705699
- lin-11 (Protein lin-11): (L4 larva Ce, expression assay) PMID:32814896; (Nematoda Life Stage, in situ reporter) PMID:11546744; 9 more
- flp-7 (TPMQRSSMVRF-amide 2): (Nematoda Life Stage, in situ reporter) PMID:28128367; (Nematoda Life Stage, in situ reporter) PMID:15236235; 1 more
- npr-17 (putative G-protein coupled receptor C06G4.5): (Nematoda Life Stage, in situ reporter) PMID:20534837
- nhr-67 (Nuclear hormone receptor family member nhr-67): (Nematoda Life Stage, in situ reporter) PMID:19641012
- ins-17 (Insulin-like peptide 17): (Nematoda Life Stage, in situ reporter) PMID:23132577
- F59E11.7 (T20D4.11-like domain-containing protein): (Nematoda Life Stage, in situ reporter) PMID:24401370

Identifier: WBbt:0003850
Parent terms: is a interneuron; is a retrovesicular ganglion neuron
